Organism: Rattus norvegicus
Source: Gene Ontology annotations
Aspect: biological process
Evidence codes: ISO sequence orthology

Genes annotated directly (1):
- Nptn (neuroplastin): acts upstream of or within, ISO

Further genes annotated to more specific terms (44):
Zdhhc2 Neto2 Epb41l3 Cplx1 Itgb3 Dbn1 Itgb1 Ogt Tyrobp Rdx Arhgap44 Iqsec2 Rap1a Camk2a Exoc4 Cyld Tnik Stx7 Cacna2d2 Rapgef4 Kif2c Tmem108 Hras Ghsr Gripap1
Traf6 Vps26b Gsk3b Zdhhc3 Gabarap Gpc6 Magi2 Cnih2 Epb41l1 Gpc4 Neto1 Nbea Olfm1 Kalrn Adam10 Mmp9 Dag1 Map2k1 Prkcz

GO term: regulation of receptor localization to synapse
Any process that modulates the frequency, rate or extent of receptor localization to synapse.
Identifier: GO:1902683
Synonyms: regulation of receptor localisation to synapse
Parent terms: is a regulation of localization
Regulates: regulates receptor localization to synapse
Child terms with annotated genes: regulation of neurotransmitter receptor localization to postsynaptic specialization membrane (30); regulation of exocytic insertion of neurotransmitter receptor to postsynaptic membrane (2); regulation of neurotransmitter receptor transport, endosome to postsynaptic membrane (2); regulation of postsynaptic neurotransmitter receptor diffusion trapping (5); negative regulation of receptor localization to synapse (1); positive regulation of receptor localization to synapse (4)
